# SEMAXANIB

Organism: Homo sapiens
Source: Probes & Drugs

Targets (34):
- ABL1 (ABL proto-oncogene 1, non-receptor tyrosine kinase): biochemical pActivity 4.96
- AHR (aryl hydrocarbon receptor): modulator
- ALK (ALK receptor tyrosine kinase): biochemical pActivity 5.83
- BLM (BLM RecQ like helicase): biochemical pActivity 5.6
- CSF1R (colony stimulating factor 1 receptor): biochemical pActivity 7.08
- EGFR (epidermal growth factor receptor): biochemical pActivity 4.78
- FFP: biochemical pActivity 4.05
- FGFR1 (fibroblast growth factor receptor 1): inhibitor; biochemical pActivity 5.15
- FGFR2 (fibroblast growth factor receptor 2): biochemical pActivity 5.3
- FGFR3 (fibroblast growth factor receptor 3): biochemical pActivity 5.3
- FGFR4 (fibroblast growth factor receptor 4): biochemical pActivity 5.3
- FLT1 (fms related receptor tyrosine kinase 1): inhibitor; biochemical pActivity 8.1; cellular pActivity 5.52
- FLT3 (fms related receptor tyrosine kinase 3): biochemical pActivity 6.8
- FLT4 (fms related receptor tyrosine kinase 4): biochemical pActivity 6.8
- GMNN (geminin DNA replication inhibitor): biochemical pActivity 4.85
- KDR (kinase insert domain receptor): inhibitor; biochemical pActivity 6.7; cellular pActivity 4.97
- KIT (KIT proto-oncogene, receptor tyrosine kinase): inhibitor; biochemical pActivity 6.4; drug target
- KMT2A (lysine methyltransferase 2A): biochemical pActivity 4.8
- LMNA (lamin A/C): biochemical pActivity 4.7
- MAPK1 (mitogen-activated protein kinase 1): biochemical pActivity 4.85
- MAPT (microtubule associated protein tau): biochemical pActivity 5.42
- MEN1 (menin 1): biochemical pActivity 4.8
- MPL (MPL proto-oncogene, thrombopoietin receptor): modulator
- MTOR (mechanistic target of rapamycin kinase): cellular pActivity 5.88
- NPC1 (NPC intracellular cholesterol transporter 1): biochemical pActivity 4.79
- NPSR1 (neuropeptide S receptor 1): biochemical pActivity 4.9
- PDGFRA (platelet derived growth factor receptor alpha): inhibitor; biochemical pActivity 6.7
- PDGFRB (platelet derived growth factor receptor beta): inhibitor; biochemical pActivity 6.17; cellular pActivity 5.62
- PMP22 (peripheral myelin protein 22): biochemical pActivity 4.47
- RECQL (RecQ like helicase): biochemical pActivity 4.8
- RET (ret proto-oncogene): inhibitor; cellular pActivity 6.77
- SRC (SRC proto-oncogene, non-receptor tyrosine kinase): biochemical pActivity 4.79
- USP2 (ubiquitin specific peptidase 2): biochemical pActivity 4.78
- ZAP70 (zeta chain of T cell receptor associated protein kinase 70): cellular pActivity 4.68
